Organism: Canis lupus familiaris
Source: Gene Ontology annotations
Aspect: biological process
Evidence codes: IBA biological aspect of ancestor; IEA electronic annotation

Genes annotated directly (2):
- BMPR2 (bone morphogenetic protein receptor type 2): involved in, IEA
- DSCAM (DS cell adhesion molecule): involved in, IBA; IEA

GO term: positive regulation of axon extension involved in axon guidance
Any process that activates, maintains or increases the frequency, rate or extent of axon extension involved in axon guidance.
Identifier: GO:0048842
Synonyms: up regulation of axon extension involved in axon guidance; up-regulation of axon extension involved in axon guidance; upregulation of axon extension involved in axon guidance
Parent terms: is a positive regulation of axon extension; is a regulation of axon extension involved in axon guidance; is a positive regulation of chemotaxis
Regulates: positively regulates axon extension involved in axon guidance
